# blepharophimosis, ptosis, and epicanthus inversus syndrome

Organism: Caenorhabditis elegans
Source: Alliance of Genome Resources disease annotations
Evidence codes: IEA electronic annotation

A syndrome characterized by blepharophimosis, ptosis, epicanthus inversus, and telecanthus with (type I) or without (premature ovarian failure) that has material basis in heterozygous or rarely homozygous mutation in the FOXL2 gene on chromosome 3q22.3.

Associated genes (1):
- pes-1 (Forkhead box protein pes-1): implicated via orthology, IEA based on FOXL2 (Hsa), Foxl2 (Mmu)

Identifier: DOID:14778
Synonyms: blepharophimosis, ptosis, and epicanthus inversus; blepharophimosis-ptosis-epicanthus inversus syndrome; blepharophimosis syndrome; BPES
Parent terms: is a autosomal genetic disease; is a blepharophimosis; is a Duane retraction syndrome; is a Urogenital Abnormalities; is a Skin Abnormalities
